# blistering

Organism: Mus musculus
Source: Mouse Genome Informatics, Mammalian Phenotype annotations of single-gene genotypes

accumulation of fluid- filled thin walled structures under the epidermis or within the epidermis

Genes whose perturbation gives this phenotype (25):
- Col17a1 (collagen, type XVII, alpha 1): Col17a1<tm1Shzu>/Col17a1<tm1Shzu> PMID:17322897; Col17a1<tm1Tiin>/Col17a1<tm1Tiin> PMID:22457199; Col17a1<tm1Tiin>/Col17a1<tm1Tiin> PMID:25310407; 1 more
- Col7a1 (collagen, type VII, alpha 1): Col7a1<tm1Uit>/Col7a1<tm1Uit> PMID:10523500; Col7a1<tm1Lbt>/Col7a1<tm1Lbt> PMID:18382769; Col7a1<em#Jtol>/Col7a1<em#Jtol> PMID:28892093
- Dsg3 (desmoglein 3): Dsg3<bal-Pas>/Dsg3<bal-Pas> PMID:9284099; Dsg3<bal>/Dsg3<bal> PMID:9284099; Dsg3<tm1Stan>/Dsg3<tm1Stan> PMID:9166409
- Dst (dystonin): Dst<tm1Efu>/Dst<tm1Efu> PMID:7736575
- epdm: epdm/epdm PMID:11818962
- Fras1 (Fraser extracellular matrix complex subunit 1): Fras1<tm1Chpk>/Fras1<tm1Chpk> PMID:12766770; Fras1<tm1.2Pjsc>/Fras1<tm1.2Pjsc> PMID:22730198; Fras1<bfb>/Fras1<bfb> PMID:24143185; 1 more
- Frem1 (Fras1 related extracellular matrix protein 1): Frem1<tm1Ksek>/Frem1<tm1Ksek> PMID:16880404; Frem1<heb>/Frem1<heb> PMID:6793660
- Grip1 (glutamate receptor interacting protein 1): Grip1<tm1Paw>/Grip1<tm1Paw> PMID:11983858; Grip1<tm1Rha>/Grip1<tm1Rha> PMID:14730302
- Itga6 (integrin alpha 6): Itga6<tm2.1Egl>/Itga6<tm2.1Egl> PMID:24227711
- Itgb4 (integrin beta 4): Itgb4<tm1Fgg>/Itgb4<tm1Fgg> PMID:9670011; Itgb4<tm1.1Mfel>/Itgb4<tm1.1Mfel> PMID:18579745; Itgb4<tm1Efu>/Itgb4<tm1Efu> PMID:8707838
- Jup (junction plakoglobin): Jup<tm1Kem>/Jup<tm1Kem> PMID:8954745
- Krt1 (keratin 1): Krt1<Mhdadsk12>/Krt1<+> PMID:16528356; Krt1<Mhdadsk12>/Krt1<Mhdadsk12> PMID:16528356
- Krt10 (keratin 10): Krt10<tm1Tmm>/Krt10<tm1Tmm> PMID:8603923
- Krt14 (keratin 14): Krt14<tm1Der>/Krt14<tm1Der> PMID:11157990; Krt14<tm2Der>/Krt14<+> PMID:11157990; Krt14<tm1Efu>/Krt14<tm1Efu> PMID:7539810
- Krt9 (keratin 9): Krt9<tm1(KOMP)Vlcg>/Krt9<tm1(KOMP)Vlcg> PMID:23962810
- Ksr1 (kinase suppressor of ras 1): Ksr1<tm1Kole>/Ksr1<tm1Kole> PMID:12874031
- Lama3 (laminin, alpha 3): Lama3<tm1Crt>/Lama3<tm1Crt> PMID:10366601
- Lamb3 (laminin, beta 3): Lamb3<IAP>/Lamb3<IAP> PMID:9271670; Lamb3<tm1.1Hosc>/Lamb3<tm1.1Hosc> PMID:25350318
- Lamc2 (laminin, gamma 2): Lamc2<tm1Uit>/Lamc2<tm1Uit> PMID:14632187; Lamc2<jeb>/Lamc2<jeb> PMID:20336083; Lamc2<jeb>/Lamc2<tm1Uit> PMID:20336083
- Pdgfc (platelet-derived growth factor, C polypeptide): Pdgfc<tm1Nagy>/Pdgfc<tm1Nagy> PMID:15361870; Pdgfc<tm1.1Hdin>/Pdgfc<tm1.1Hdin> PMID:17941048
- Plec (plectin): Plec<tm1Gwi>/Plec<tm1Gwi> PMID:9389647; Plec<tm2Gwi>/Plec<tm2Gwi> PMID:9389647
- Plod3 (procollagen-lysine, 2-oxoglutarate 5-dioxygenase 3): Plod3<tm2Rmyl>/Plod3<tm2Rmyl> PMID:16467571
- Spink5 (serine peptidase inhibitor, Kazal type 5): Spink5<Tn(Pgk2-sb10,sb-Tyr)1498Ove>/Spink5<Tn(Pgk2-sb10,sb-Tyr)1498Ove> PMID:15466487
- Trp63 (transformation related protein 63): Trp63<tm1.1Elrf>/Trp63<tm1.1Elrf> PMID:19570515; Trp63<tm1Cmis>/Trp63<+> PMID:23108156
- Tuft1 (tuftelin 1): Tuft1<tm1a(KOMP)Wtsi>/Tuft1<tm1a(KOMP)Wtsi> PMID:37716648

Identifier: MP:0001208
Synonyms: blister; skin blister; skin vesicle
Parent terms: is a abnormal skin appearance
